Organism: Sus scrofa
Source: Gene Ontology annotations
Aspect: biological process
Evidence codes: IEA electronic annotation

Genes annotated directly (1):
- SLC17A9 (solute carrier family 17 member 9): involved in, IEA

GO term: purine nucleotide import into lysosome
The directed import of purine nucleotide from the cytosol, across the lysosomal membrane, into the lysosome.
Identifier: GO:0141013
Parent terms: is a lysosomal transport; is a vacuolar transmembrane transport; is a purine-containing compound transmembrane transport
